Gene set: TG(18:2(9Z,12Z)/22:2(13Z,16Z)/18:3(9Z,12Z,15Z))
Species: Homo sapiens
Database: Harmonizome dataset HMDB Metabolites of Enzymes
Link: http://www.hmdb.ca/metabolites/HMDB52704
Set type: metabolite
Association: protein-metabolite associations by manual literature curation
Measurement: association by literature curation

Genes (34):
APOA1, APOA4, APOA5, APOB, APOC3, APOE, CD36, CEL, CES1, CETP, CPT1A, CPT1B, CPT2, DGAT1, DGAT2, LIPA, LIPC, LIPE, LIPF, LIPG, LPL, MGLL, MOGAT1, MOGAT2, MOGAT3,
MTTP, P4HB, PLB1, PNLIP, PNLIPRP1, PNLIPRP2, PNPLA3, PNPLA4, SLC27A1
